Gene list: Weakness MP:0000746
Species: Mus musculus
Database: Enrichr library MGI Mammalian Phenotype Level 4 2024
Set type: genes associated with a phenotype
Resource: http://www.informatics.jax.org/

Genes (92):
Hoxc13 Slc12a6 Alpl Tk2 Arx Th Chsy1 Cdon Chrne Gbe1 Shank3 Itpr1 Cdk5 Slc12a2 Ache TP63 Bcat2 Dst Cacna1a Nova1 Kcnj10 Arhgdia Cntnap1 Dab1 Sack1h
Fgf14 Gan Smap1 Galc Akt1 Atp2b1 Wasf1 Cntn1 Tpp1 Hsd11b2 Rab18 Trak1 Syngap1 Sod2 Egr2 Mad2l2 Mir205 Usp14 Pi4k2a Rps9 Trim32 Gabbr1 Akna Dbi Gnas
Fancd2 Unc13a Slc17a5 Dhcr7 Grm1 Mocs2 Kcnb2 Synj1 Araf Lhx6 Maf Tor1a Ctsd Syne1 Tns1 Ilf3 Slc30a5 Cisd2 Kif14 Col4a1 Dock3 Btd Myt1l Edn2 Mecom
Col1a1 Prepl Tusc2 Ndrg1 Rap1gds1 Sema3a Snrpn Sall3 Zmpste24 Gal3st1 Cycs Mpz Mcoln1 Tph2 Rps2 Pura Sp9
